Organism: Homo sapiens
Source: miEAA, miRTarBase mature

microRNAs (7):
- hsa-miR-4679
- hsa-miR-4701-5p
- hsa-miR-1204
- hsa-miR-132-5p
- hsa-miR-588
- hsa-miR-196a-5p
- hsa-miR-4252

microRNA set: S100A9
